motor neuron axon guidance (GO:0008045)
Gallus gallus, miEAA, GO Annotations indirect mature

microRNAs (2):
gga-miR-128-3p, gga-miR-9-5p
